Disease: Branchial Cleft Anomalies
Species: Homo sapiens
Database: Rat Genome Database disease ontology annotations
Identifier: DOID:9003438
Parent terms: is a Pharyngeal Diseases; is a Craniofacial Abnormalities
Evidence codes: IAGP association of genotype and phenotype

Genes annotated directly (1):
- KMT2D (lysine methyltransferase 2D): IAGP from ClinVar PMID:22126750; IAGP from ClinVar PMID:22740433; IAGP from ClinVar PMID:25741868
